Organism: Homo sapiens
Source: Enrichr library Rare Diseases AutoRIF Gene Lists
Set type: genes associated with a disease
Resource: https://amp.pharm.mssm.edu/geneshot/

Genes (11):
MKS1, PORCN, WNT1, SHH, BMP4, IQCK, FES, EGFR, NOTUM, BCR, POR

Gene list: Limb-body wall complex
